microRNA set: MLEC
Species: Homo sapiens
Database: miEAA, NPInter mature

microRNAs (68):
hsa-miR-24-2-5p hsa-miR-152-3p hsa-miR-548e-3p hsa-miR-301b-3p hsa-miR-200c-3p hsa-miR-4314 hsa-miR-513a-3p hsa-miR-548f-3p hsa-miR-367-3p hsa-miR-432-3p hsa-miR-548x-3p hsa-miR-1297 hsa-miR-3666 hsa-miR-127-3p hsa-miR-19b-1-5p hsa-miR-449b-3p hsa-miR-4292 hsa-miR-1260b hsa-miR-149-3p hsa-miR-1305 hsa-miR-200b-3p hsa-miR-130b-3p hsa-miR-130a-3p hsa-miR-4295 hsa-miR-124-3p
hsa-miR-148b-3p hsa-miR-4465 hsa-miR-371a-3p hsa-miR-888-3p hsa-miR-301a-3p hsa-miR-370-3p hsa-miR-1253 hsa-miR-514a-3p hsa-miR-4251 hsa-miR-19a-3p hsa-miR-429 hsa-miR-373-3p hsa-miR-514b-3p hsa-miR-331-3p hsa-miR-454-3p hsa-miR-1323 hsa-miR-140-3p hsa-miR-26a-2-3p hsa-miR-634 hsa-miR-29a-3p hsa-miR-765 hsa-miR-184 hsa-miR-670-3p hsa-miR-4261 hsa-miR-150-3p
hsa-miR-25-3p hsa-miR-1260a hsa-miR-488-3p hsa-miR-6835-3p hsa-miR-148a-3p hsa-miR-608 hsa-miR-452-3p hsa-miR-1264 hsa-miR-4269 hsa-miR-26b-3p hsa-miR-495-3p hsa-miR-2116-3p hsa-miR-4305 hsa-miR-1290 hsa-miR-607 hsa-miR-616-3p hsa-miR-548o-3p hsa-miR-548a-3p
